Organism: Homo sapiens
Source: Enrichr library DepMap CRISPR GeneDependency CellLines 2023
Set type: genes whose CRISPR knockout reduces the fitness of a cancer cell line
Resource: https://depmap.org/

Genes (383):
KMT2B, EMC1, STT3B, GFM1, ICE2, TXNRD1, NUP58, SYNCRIP, UBE2Z, LGALS9, KMT2D, MED25, FAF2, PTK6, POLR2M, MTA2, RASA4, MSI2, KNTC1, DDA1, TRIT1, LGALS9B, SVBP, CCDC144A, ZNF658,
DOLPP1, DPH1, KRTAP5-3, NDUFA6, HNRNPA1L2, DNLZ, PRCC, ORC3, H3C11, NACA2, MEAF6, VEZF1, RAF1, CCND3, SLC25A1, NFE2L3, PPP2R2A, MRPL28, MCMBP, COASY, KGD4, GCN1, CHCHD3, USP1, KRT31,
NASP, EMC6, VTI1B, LCMT1, CDH2, SEPHS1, UCHL5, RCC1L, FASN, H1-4, RRAGA, LRRC37B, SLC2A1, RCOR2, SLC39A10, LMNB1, UBA5, BRAT1, TLN1, CIRSR, GPI, TDP2, HNRNPA1, GET4, NAA40,
CTDNEP1, ANKRD49, TUBD1, GOLT1B, POLE3, RHOA, EMC2, PDS5A, ZNHIT1, ADAT2, STK40, EIF5AL1, WDTC1, COX6B1, NONO, DOLK, PIK3CD, POC1A, CFAP410, NDUFA13, RANBP1, QRICH1, SMARCA4, MRPL47, TADA2A,
GOLGA6D, NUPR2, CFDP1, ACTR5, PARS2, DIDO1, TKT, H2BC14, PGLS, PDCL3, AASDHPPT, MATR3, ACHE, PSENEN, COG6, PRKRIP1, DPM2, DPM3, DPH2, UGP2, NSMCE1, IMMT, C9orf78, UBE4B, MEN1,
LMNA, LENG8, ATG9A, MATN1, BCL9, KRTAP4-3, AKR1B15, PRAMEF18, EGLN1, FOXO3B, TBX2, CHD1, TUBE1, KDM8, TNS3, VCL, PGP, HTR7, ZW10, ASNS, VDAC2, TIMM8A, CRTC2, ITGAV, RICTOR,
TSC22D2, MRPL58, ELMO2, MARK2, UTP14A, VPS53, ZNF236, MED10, TSLIG3B, NDUFB4, MRE11, USP18, BTAF1, G3BP1, UNC45A, LAMTOR4, POTEH, PTCD1, ZC3H10, COXFA4, SEC62, ENO1, BET1, CBLL1, TSEN34,
COA5, NPB, SETD5, IKBKG, ILK, CDS2, MRPS6, KDSR, COP1, EIF2AK4, BRD2, FZR1, H3C3, C18ORF21, MITF, OR4K1, GOLGA6L6, DLST, H2BC18, SNRNP48, POTEF, PPIH, PSMG1, YTHDF2, TRMT61A,
UBIAD1, JTB, SOCS3, DDX1, FBXO42, WDR26, MRPL46, HSF1, HUS1, RB1CC1, TEDC2, AIFM1, PMVK, CIT, REV3L, PNKP, SMIM7, RANBP3, ARHGAP11A, PIK3R4, MRPL48, WWTR1, ZNF91, EPC2, ISYNA1,
SP2, SCG5, PHF12, DRAP1, DET1, ZNF143, MORF4L1, WDR83OS, KATNB1, ELF2, DLG5, ASF1A, POM121, RNF40, EIF3K, SRSF4, RTRAF, EIF4H, PKN2, TFAP2A, CSNK2A1, TAF13, EHMT2, MIMS1, MZT2A,
TPRKB, COG5, CUL2, LRRC37A3, NUP35, KAT7, RNF168, PRDM10, APC, RBM10, FOXK1, PNISR, NSMCE4A, PTK2, MGAT1, UFC1, MRPS35, ZEB2, ZDHHC5, H3-4, NKAPD1, ARPC2, UBE3D, VPS52, INTS13,
FERMT2, TBX3, OST4, UBE2H, PDCD5, ISCA1, CDK6, ZBTB7A, TAF3, IGF1R, NRAS, AHCYL1, WDR48, VEZT, ARHGEF5, LENG1, METTL17, UBE2G2, ATP5MG, CSH2, OR4N2, COG4, CARM1, SSBP3, NSMCE2,
RNF31, TMEM41B, MCPH1, SHOC2, DDX28, ANKMY2, METTL1, HEMK2, EIF3L, SOX9, COG2, GNA13, CD2BP2, EMC4, GJA3, TMEM167A, ARTN, LAMTOR1, CTBP2, CNOT11, CHTF8, NDUFA8, LEMD3, MAP3K7, H1-2,
SOX10, TRAF2, UFL1, GABARAP, TACC3, PPA2, NR2C2AP, MRPL23, ATP5ME, COG7, ZFP36L2, UFM1, LAGE3, ANKRD11, STT3A, ETV5, MARCHF5, TFAP4, INTS14, ATP23, RPS6KA3, ADAT3, SAMD4B, NCKAP1, DPH6,
KLF16, ASCC3, CCDC6, TAF4, TAFAZZIN, PPM1G, UNC50, TAF1D, MRPS25, FH, NDUFV1, INTS15, UBE2S, SUZ12, BAP1, LUC7L2, UBE2V1, CENPP, MMGT1, ATXN7L3, SMS, ANAPC13, NFRKB, OGA, MED7,
RSRC2, SLC4A7, AHR, QRSL1, WDR73, GTF3C6, EEFSEC, TMSB10

Gene set: Hs 944.T
